microRNA set: Hsp27 protein binding (GO:0051008)
Species: Homo sapiens
Database: miEAA, GO Annotations indirect mature

microRNAs (77):
- hsa-miR-6501-5p
- hsa-miR-6499-3p
- hsa-miR-1289
- hsa-miR-1304-3p
- hsa-miR-6747-3p
- hsa-miR-619-5p
- hsa-miR-24-3p
- hsa-miR-483-5p
- hsa-miR-4757-5p
- hsa-miR-3176
- hsa-miR-4466
- hsa-miR-548s
- hsa-miR-6778-3p
- hsa-miR-3187-3p
- hsa-miR-4772-3p
- hsa-miR-6088
- hsa-miR-6890-3p
- hsa-miR-6878-3p
- hsa-miR-4722-3p
- hsa-miR-4726-3p
- hsa-miR-129-5p
- hsa-miR-1303
- hsa-miR-6812-3p
- hsa-miR-6744-3p
- hsa-miR-3652
- hsa-miR-143-5p
- hsa-miR-4770
- hsa-miR-4279
- hsa-miR-5571-5p
- hsa-miR-4284
- hsa-miR-4534
- hsa-miR-8057
- hsa-miR-588
- hsa-miR-4708-5p
- hsa-miR-1976
- hsa-miR-3922-3p
- hsa-miR-4485-5p
- hsa-miR-4775
- hsa-miR-4755-3p
- hsa-miR-4309
- hsa-miR-590-3p
- hsa-miR-4716-5p
- hsa-miR-744-3p
- hsa-miR-6764-5p
- hsa-miR-675-5p
- hsa-miR-3198
- hsa-miR-143-3p
- hsa-miR-4438
- hsa-miR-371a-5p
- hsa-miR-6840-3p
- hsa-miR-1281
- hsa-miR-4781-3p
- hsa-miR-562
- hsa-miR-4294
- hsa-miR-6727-3p
- hsa-miR-6814-5p
- hsa-miR-8055
- hsa-miR-4430
- hsa-miR-197-3p
- hsa-miR-6514-5p
- hsa-miR-150-5p
- hsa-miR-6506-5p
- hsa-miR-1915-3p
- hsa-miR-5697
- hsa-miR-498-5p
- hsa-miR-5698
- hsa-miR-4423-5p
- hsa-miR-122-5p
- hsa-miR-3135b
- hsa-miR-5089-5p
- hsa-miR-6504-3p
- hsa-miR-7151-3p
- hsa-miR-4435
- hsa-miR-8082
- hsa-miR-4735-5p
- hsa-miR-193b-5p
- hsa-miR-504-3p
